# retinal dystrophy with leukodystrophy

Organism: Homo sapiens
Source: Rat Genome Database disease ontology annotations
Evidence codes: IAGP association of genotype and phenotype; ISS sequence or structural similarity

A peroxisomal disease that is characterized by a peroxisomal enzyme deficiency caused by impaired very long chain fatty acid (VLCFA) metabolism and that has material basis in homozygous mutation in the ACBD5 gene on chromosome 10p12.

Genes annotated directly (1):
- ACBD5 (acyl-CoA binding domain containing 5): IAGP from ClinVar; IAGP from OMIM; IAGP from ClinVar PMID:25741868; 2 more

Identifier: DOID:0080946
Synonyms: ACBD5 deficiency; RDLKD
Parent terms: is a autosomal recessive disease; is a leukodystrophy; is a retinal disease; is a peroxisomal disease
